# cytoplasmic vesicle

Organism: Canis lupus familiaris
Source: Gene Ontology annotations
Aspect: cellular component
Further genes annotated only to more specific terms: 1260
Evidence codes: EXP inferred from experiment; IBA biological aspect of ancestor; IDA direct assay; IEA electronic annotation; ISS sequence or structural similarity

A vesicle found in the cytoplasm of a cell.

Genes annotated directly (19):
- C5AR1 (complement C5a receptor 1): located in, IEA; ISS
- CCDC198 (coiled-coil domain containing 198): part of, IEA
- STARD4 (StAR related lipid transfer domain containing 4): part of, IEA
- RAB25 (RAB25, member RAS oncogene family): located in, IEA; ISS
- TJP1 (tight junction protein 1): located in, IDA PMID:8636221
- RAB22A (RAB22A, member RAS oncogene family): located in, EXP PMID:8126105; IEA
- GBP1 (guanylate binding protein 1): is active in, IBA; IEA
- LMAN2 (lectin, mannose binding 2): located in, IDA PMID:10444376
- HAS2 (hyaluronan synthase 2): part of, IEA
- TRAF3IP2 (TRAF3 interacting protein 2): is active in, IEA
- APP (amyloid beta precursor protein): located in, IEA; ISS
- PDPN (podoplanin): located in, ISS
- FES (FES proto-oncogene, tyrosine kinase): colocalizes with, IEA
- ANXA13 (annexin A13): located in, EXP PMID:7896870; ISS; IEA
- RAB13 (RAB13, member RAS oncogene family): located in, ISS
- RAB5A (RAB5A, member RAS oncogene family): located in, EXP PMID:2115402; IEA
- SPRED1 (sprouty related EVH1 domain containing 1): colocalizes with, IEA
- RHCG (Rh family C glycoprotein): located in, ISS
- ITGB1 (integrin subunit beta 1): colocalizes with, IEA

Genes annotated directly: located in, IEA (170):
ARHGEF2, RAB11B, CD164L2, IST1, SORT1, TMEM35A, OPTN, MPDZ, ANKRD9, ATP7A, ITCH, FGFR1, ADGRF5, SGSM1, APOA1, TTC5, SIGMAR1, ITGA5, ANKRD27, DSC2, PI4K2A, ANXA1, PKD2L1, RP2, PSEN1,
RAB11A, TBC1D2B, SLC30A8, SPHK1, LOC119868927, TBC1D7, PRF1, PRSS12, CADPS2, AGFG2, LOC610540, TEPSIN, HPS1, PIGT, VAMP7, KIAA0232, STX12, SERHL2, PLEKHF2, MIB1, IFT20, N4BP3, SLC11A2, RAB23, ENPEP,
FCHSD1, AMOTL1, PRSS16, AP1B1, ARRDC2, FLRT1, VIPAS39, CBY2, AZIN2, HYAL1, MMP14, NOTCH1, SLC39A2, SNX17, ADD2, SPRED2, ECPAS, DPP7, ALS2CL, LAMP3, DVL2, FLOT1, RAB6A, NKD2, RAB11FIP1,
SGK3, BTK, SNAP23, SEC31A, WDR11, RAB6B, SLC9A6, MYO5B, ARCN1, VPS45, RAB11FIP4, CLN3, BICD1, SPG11, DVL1, ARRDC1, CHMP3, AQP2, COPE, SH3TC2, AXIN1, KIF21B, DMTN, NRSN1, SPAST,
SNAPIN, TFR2, ADGRF1, DBH, ACSBG1, AOAH, PIKFYVE, UVRAG, LRP6, SNX33, VPS11, RINL, HPS4, TRPM7, ATM, RAB8B, MARVELD2, MYO1C, RAB8A, ARRB2, RAB17, NOSTRIN, PTPN23, PDGFRB, TBC1D12,
ADAMTS1, MYO5A, IL15RA, CD93, LNPEP, RABEP1, PSMC5, BDNF, LRRK2, SYTL2, TRAF7, AP2B1, NEU1, GRP, RAB10, GAD2, ABCG4, RAB44, SLA2, SLC30A9, MLC1, APPL1, TH, GRM4, KCNQ1,
ARRB1, FNBP1L, RIN3, FGFR2, TAOK2, CCDC88A, VGF, STOML1, C17orf75, MAPK8IP3, SLC17A5, DENND3, TBC1D2, SLC39A4, CLVS2, NUMB, PDPK1, SPAM1, TMEM163, APPL2

Genes annotated directly: is active in, IBA | located in, IEA (32):
- AGFG1 (ArfGAP with FG repeats 1)
- AMOT (angiomotin)
- AMOTL2 (angiomotin like 2)
- CAV1 (caveolin 1)
- CAV2 (caveolin 2)
- CD164 (CD164 molecule)
- DENND4A (DENN domain containing 4A)
- DENND4B (DENN domain containing 4B)
- DENND4C (DENN domain containing 4C)
- DYSF (dysferlin)
- FAM91A1 (family with sequence similarity 91 member A1)
- FLOT2 (flotillin 2)
- HAP1 (huntingtin associated protein 1)
- HYAL4 (hyaluronidase 4)
- HYAL6 (hyaluronidase 6)
- KIAA0319 (KIAA0319)
- KIAA0319L (KIAA0319 like)
- OCEL1 (occludin/ELL domain containing 1)
- OCLN (occludin)
- RUSC1 (RUN and SH3 domain containing 1)
- RUSC2 (RUN and SH3 domain containing 2)
- SLC30A5 (solute carrier family 30 member 5)
- SLC30A7 (solute carrier family 30 member 7)
- SNX18 (sorting nexin 18)
- SNX9 (sorting nexin 9)
- STXBP4 (syntaxin binding protein 4)
- TMEM123 (transmembrane protein 123)
- TMEM198 (transmembrane protein 198)
- TMEM198B (transmembrane protein 198B)
- TRAK1 (trafficking kinesin protein 1)
- TRAK2 (trafficking kinesin protein 2)
- USP6NL (USP6 N-terminal like)

Genes annotated directly: is active in, IBA (11):
- HTT (huntingtin)
- PLD1 (phospholipase D1)
- PLD2 (phospholipase D2)
- RAC1 (Rac family small GTPase 1)
- RAC2 (Rac family small GTPase 2)
- RAC3 (Rac family small GTPase 3)
- RHOBTB1 (Rho related BTB domain containing 1)
- RHOG (ras homolog family member G)
- RHOG2 (RHOG family member 2)
- RNF157 (ring finger protein 157)
- TBC1D21 (TBC1 domain family member 21)

Genes annotated directly: located in, ISS; IEA (6):
- RAB7A (RAB7A, member RAS oncogene family)
- MYOC (myocilin)
- PDE6D (phosphodiesterase 6D)
- HCRT (hypocretin neuropeptide precursor)
- COMMD1 (copper metabolism domain containing 1)
- HTR2A (5-hydroxytryptamine receptor 2A)

Identifier: GO:0031410
Parent terms: is a intracellular vesicle; part of cytoplasm
Child terms with annotated genes: GARP complex (6); endosome (747); Golgi-associated vesicle (63); transport vesicle (272); coated vesicle (176); endocytic vesicle (145); cytoplasmic vesicle membrane (704); chitosome (19); pigment granule (73); cytoplasmic vesicle lumen (9); sperm cytoplasmic droplet (3); mitochondrion-derived vesicle (2); secretory vesicle (400); endosomal intralumenal vesicle (5)
